Gene list: gait imbalance
Species: Homo sapiens
Database: Harmonizome dataset HPO Gene-Disease Associations
Link: http://compbio.charite.de/hpoweb/showterm?id=HP:0002141
Set type: phenotype
Association: gene-phenotype associations by mapping disease genes to disease phenotypes
Measurement: association by data aggregation

Genes (18):
BBS10, BBS2, MKS1, MAPT, IFT27, BBS1, ARL6, BBS5, BBS4, BBS12, WDPCP, MKKS, BBS9, BBS7, TTC8, TRIM32, CEP290, LZTFL1
